# GCM2 (GCM transcription factor 2)

Organism: Homo sapiens
Source: ChEA3 tissue library, muscle
Content: genes co-expressed with the factor in samples of this tissue

Co-expressed genes (300):
RP1-209B5.2, MARK3P1, RP11-313C15.2, TRAJ3, RP11-57B24.2, LAGE3P1, LARP1P1, RP11-250H24.6, RP11-357G3.1, RP11-175I17.6, RP11-438N5.4, VN1R67P, RP11-239C9.1, COX6B1P3, BPIFA3, KRTAP13-1, CTD-3187F8.15, RP11-556O9.4, CIAO2AP1, RP11-408I18.9, RP11-449H3.1, TBCAP2, METTL15P3, TEX44, YRDCP2,
MTCO3P42, RP11-1036E20.7, OR7A19P, RP11-109N23.1, NUTF2P6, AKR1D1P1, ART2P, RAB42P1, PHB1P13, AC024937.4, RP11-302K17.3, RP11-403D15.1, KATNBL1P5, RP11-456J20.1, RP11-201O14.2, RP4-620E11.4, RP11-115C21.4, RP11-697H9.5, HIGD1AP16, RP11-467L13.4, RP11-236P24.1, GJB7, XXBAC-BPG181M17.5, FCGR1CP, MIX23P3,
RP1-224A6.8, SLC47A1P1, AC017078.1, RPL7L1P2, GARIN6, CCNB1IP1P1, ARR3, BNIP3P25, RP11-4K3__A.3, RP11-71C5.2, WNK3, SFR1P1, RP11-169K17.2, ARF1P2, TTLL2, ARF4P4, NUDT19P3, RP11-73E6.2, FCF1P1, TVP23CP2, RP11-1109M24.7, RP11-216N14.5, RP11-155N3.4, RP11-416A17.1, OR6V1,
RP11-820K3.4, SPDYE21, RPL21P32, KIAA1958, RPEP3, FMO9P, CYLC2, RP11-75A9.3, RPL13AP17, TREML1, C3orf22, ATP5MFP6, IGKV1OR2-1, AC005154.8, RPL36AP48, SGPP2, GRIN2A, SLC25A39P1, ECM1P2, FERP1, NIP7P3, RP11-365D23.4, LPO, NR6A1, RFX6,
CICP5, ENPP7P8, CTD-2518G19.1, RP11-19N8.2, RHOXF2, RP11-1042B17.4, SALL1, SUMO2P16, AC005488.11, AC018512.1, TUBB3P1, SLC26A5, ZNF124, IL23R, RP11-603B24.1, RP11-162G10.1, SLC5A8, CTD-2017C7.3, USP26, AFF2, PAPOLB, AC124914.3, RP11-572F4.1, NDUFB8P1, RP11-317B7.2,
SSBP2, RPS2P44, TEDDM1, RP11-458I7.1, RP11-460N20.4, RP11-567O18.1, POU2F1, NUTM2HP, RP11-753E22.3, WNT8A, FGD6, EPB41L4A, ZC2HC1B, AC018892.9, RP11-119H12.3, GAPDHP49, LDHAL6FP, ILDR2, FIGN, SPECC1, WBP1LP7, FAM184A, OR5BH1P, ONECUT1, OR1AB1P,
RP11-556G22.1, MIPEPP1, SETP6, AAK1, TRIM71, KLK7, FAM117B, ACP6, ARHGAP8, ADGRV1, MAK, TMEM41A, CTD-2062A1.2, RP11-120I21.3, KLF3P1, BNIP3P11, TJP1, RP11-178D12.2, MEIS2, CTD-2102P23.1, NANOGP4, ATXN2, OR8S1, SNRPGP5, CBL,
TPTE2P6, CYP2A7, RP11-65E10.1, SPTSSB, TSNAX-DISC1, LHX8, ZC3H14, AL355480.3, RANBP17, IL5RA, RP11-505K9.3, SLC25A14P1, ADAM28, HACE1, AC104304.4, TCF3P1, MAGI2, RP11-549A6.1, NANOGP2, GAPDHP42, BRWD3, STRBP, ZNF608, KLC3, SPMIP8,
UBE3D, RP11-391L3.5, FOSL1P1, SYCP2L, SCNN1G, RP11-444E17.6, SRSF12, ZNF8, ZNF660, SMAD2, SH3BGRL2, ADGRB3, SYDE2, CACNA1F, ITSN1, ERVFRD-3, GARNL3, CLRN1, ABC12-47964100C23.1, SLC6A16, ELOA2, ISL1, C12orf71, PCDHA10, SIN3A,
OR51B3P, RP11-274E6.1, FMO5, SLC5A12, TPM3P3, DNAH10, HSD3B2, PLPPR1, ARID2, COX4I1P2, PPHLN1, RP11-98H4.1, MLNR, ZNF280B, AC006026.1, ZNF280C, FBXL20, SYNRG, RP11-349G13.1, RAD51AP1P1, PDK3, NF1, SPHAR, ACVR2B, AC010980.2,
RP11-58O3.1, EMSY, PHF21A, DGKE, TET1, CFL1P1, MED12L, RBM22P12, FLYWCH1P1, SOX5, MBD5, DNAJC19P5, ZDBF2, AC005300.5, PPP5D1P, RP11-263K4.1, PLA2G7, ARMC3, RP11-93M12.1, SLAMF7, DPY19L2P2, RP11-220I1.4, PAX4, ABCG5, RPL17P17,
CDKL5, GTF3AP2, CTD-2568A17.1, ALG11, GOLGA6L3P, RP11-138C24.2, FZD3, PCYT1B, ZNF445, ERVW-1, DAB1, KCNMB3, ANKRD20A2P, RP11-342L8.2, RP11-378J18.10, TANC2, TTC34, EYA3, RP11-638I8.1, RPL9P29, XPNPEP3, DDX18P1, CTC-493P15.2, TPM3P9, ZNF812P
